Organism: Rattus norvegicus
Source: Rat Genome Database, Mammalian Phenotype annotations

Genes whose perturbation gives this phenotype (1):
- Mmp2 (matrix metallopeptidase 2): PMID:37643020

Phenotype: decreased transforming growth factor beta level
reduced concentration of a paracrine growth factor that has a potential role in embryonic development, cellular differentiation, hormone secretion, and immune function
Identifier: MP:0008838
Synonyms: decreased bone-derived transforming growth factor level; decreased milk growth factor level; decreased platelet transforming growth factor level; decreased TGF-beta level; decreased TGFbeta level; reduced bone-derived transforming growth factor level
Parent terms: is a abnormal transforming growth factor beta level; is a decreased protein level
